# Invasive Fungal Infections

Organism: Homo sapiens
Source: Rat Genome Database disease ontology annotations
Evidence codes: IAGP association of genotype and phenotype

Mycoses which manifest as infections of deep tissue or blood.

Genes annotated directly (2):
- CYP2C19 (cytochrome P450 family 2 subfamily C member 19): treatment, IAGP PMID:25239277; IAGP PMID:31222084
- PTX3 (pentraxin 3): severity, IAGP PMID:30275011

Further genes annotated to more specific terms (38):
FGF2, VEGFA, TLR9, AGER, CFTR, HLA-DRB1, CCL2, TLR2, PLAT, CHIT1, DENND1B, ITGAM, TLR4, S100B, HLA-DQB1, TNFRSF1A, IL1B, CHIA, CCR2, CD1D, CCR6, IGHE, ICAM1, CXCR3, IL17A,
TNF, PDCD1, EPHB2, ITIH4, CCL20, CCL17, MBL2, CCR1, CD209, CYBB, CD274, ELANE, IL1A

Identifier: DOID:9006058
Synonyms: Invasive Fungal Infection; Invasive Mycose; Invasive Mycoses
Parent terms: is a fungal infectious disease
Child terms with annotated genes: invasive aspergillosis (35); Invasive Candidiasis (4); Fungemia (4)
